# inner cell mass cell proliferation

Organism: Rattus norvegicus
Source: Gene Ontology annotations
Aspect: biological process
Evidence codes: ISO sequence orthology

The proliferation of cells in the inner cell mass.

Genes annotated directly (1):
- Zpr1 (ZPR1 zinc finger): involved in, ISO

Genes annotated directly: acts upstream of or within, ISO (17):
Taf8, Ints1, Chek1, Pelo, Dmbt1, Cops2, Setdb1, Sall4, Prpf19, Gins1, Ncapg2, Sbds, Ndel1, Brca2, Brd4, Gins4, Palb2

Identifier: GO:0001833
Parent terms: is a cell population proliferation; part of blastocyst growth
